Organism: Homo sapiens
Source: DSigDB
Evidence: text mining of abstracts

Genes named with it (4):
- CYCS (cytochrome c, somatic): PMID 22198494, 24593785, 20348099, 24192637, 22315330
- LDHA (lactate dehydrogenase A): PMID 22691884, 22504012, 23801622, 21166048, 20598682, 22345873
- WDTC1 (WD and tetratricopeptide repeats 1): PMID 22425567, 23385339, 19597902, 20348099, 21855562, 20614171
- ATP8A2 (ATPase phospholipid transporting 8A2): PMID 21598287, 23385339, 22937061, 23319062, 21798010, 20348099

Compound: Atractyloside potassium salt
